Organism: Homo sapiens
Source: ChEA3 tissue library, ovary
Content: genes co-expressed with the factor in samples of this tissue

Co-expressed genes (300):
KRTAP6-3, CTB-152G17.5, GTF2IP14, RP11-566K19.5, ANK1, TSKS, VENTXP7, AL008723.1, NOS2P2, LLNLR-271C9.1, EPS15P1, MED15P5, PRPF19P1, MED15P8, SNX18P4, MAGEA10, RP11-498M14.1, GALNT16, KRTAP20-4, FAM90A6P, STK36, IRS4, ARHGAP1, KRI1, PRB1,
RP13-279N23.2, HPCA, RARRES2P6, IZUMO1, OR52E7P, TP53AIP1, NXPH4, SOHLH1, NFE2L3P1, SDR42E1, RP3-461F17.2, FIMP1, GNPATP, FGFR3, RP11-793I11.1, LDOC1, AL358852.1, COTL1P2, VCX, RAPSN, LSM3P5, RP11-323A7.1, ZKSCAN7P1, GAPDHS, CCDC9,
CLDN19, CTD-3107M8.2, ST6GAL2, SMCO4, CT45A7, MED28P3, RP11-750I4.2, ANKRD20A18P, NAALADL1, HASPIN, PGAM1P7, TMEM161BP1, GPR21, SF3A3P2, RPL23AP35, PCDHGA5, MAFB, RITA1, PAGE4, TRBV5-8, ESR2, VN1R53P, CHMP1B, MARK2P15, CTD-2342I9.1,
TBCC, SSPOP, RNF169, RP11-336N8.1, PRICKLE4, FBXW8, LRRN3, OR52B3P, ARHGAP42P1, ENPP7P14, RP11-498E11.2, C1QTNF9, ZNF76, PLVAP, RP11-45P22.2, IGFBPL1, OR8B1P, DNAAF19, KRT8P46, RPL23AP14, USP17L1, RP13-619I2.2, CMTM1, CSPG4P13, PNLDC1,
RP3-466I7.1, GNAZ, DEF6, ENKD1, OR2A42, DNAJC22, STXBP6, RWDD2A, OR2AE1, HERC2P3, RP11-7D5.2, HECTD4, ESX1, OSBPL2, SH3BP1, BCR, SMAD4, MRTFB, GGT3P, HLA-K, SYT1, MAP1LC3C, BIN2P1, SYT2, ZNF334,
NCKAP5, SCUBE3, PPIAP25, MRGPRD, U2AF2, VEGFA, RPS2P25, ANOS1, NPHS1, MSANTD3-TMEFF1, DMTF1, LL0XNC01-16G2.1, CGNL1, AMIGO3, GLIS2, TMEM108, RP1-283E3.4, MTCO3P42, MED20, OR2A1, TNFSF12-TNFSF13, CACNB1, CHURC1-FNTB, ZNF335, GPT2,
TUBA3GP, ARMS2, DPYSL5, TBC1D31, OR8C1P, L3MBTL4, LINC03040, SLC35B4, CH507-9B2.4, CROT, SYNE1, RP11-384B12.3, RP11-75L1.6, AP000349.1, AP000349.2, GRIK5, CCNB2, GGTLC5P, RP11-766F14.2, TUBAP4, MAFK, HSPBAP1, IGHV7-40, RASA1, FAM187A,
PIF1, NPAS3, PRPS1P1, FBN3, KLF2P1, RGMA, RP11-574M7.1, HIVEP3, IRGM, HINT1P2, CILP2, NCAPD3, ORMDL3, ISG20L2, CPXM1, TPT1, KIRREL2, MOV10, HAUS5, FRAS1, AL353898.1, LIMD1, RP11-1109M24.7, TPI1P1, CDK2AP2P1,
PIANP, MIB2, HACE1, POU6F2, RP4-569D19.5, SLC2A11, ASIP, LLFOS-48D6.2, RASAL1, IGLON5, SCN5A, LLGL1, AGGF1P8, LOXL1, ZNF416, AC007040.11, C20orf144, RFFL, OR8F1P, PRSS3P1, PHB1P12, RPS3AP30, CLEC18A, SPECC1L-ADORA2A, VWF,
ST14, ZFYVE21, TEX38, RRP9, RHEBL1, FNTB, PLEKHG4B, IRAK1BP1, H2AC15, SEPTIN3, RXRB, RP11-887P2.3, CEACAM1, THBS2, CSPG4P11, CGN, PHF8, PCDH10, ZFP64P1, FOXP4, PIK3R2, RP11-124L9.1, OR8B10P, DNM1P47, HSPA1A,
LTO1, CACFD1, SNAP25, RP11-574E24.3, GPC2, AC018735.1, ANKRD39, GRAMD4P2, HCFC1, RP4-796I17.5, POC1B-GALNT4, RP11-57B24.2, EPHB6, SYNGAP1, RPL12P9, RUSF1, SERBP1P4, POLR2A, CBLC, PCDHA10, PGLYRP1, PDGFRB, PPP1R1C, XAB2, KRT8P10,
MAGED4, TRERF1, FRG1JP, RP11-741G21.1, WNT4, SPATS2, KRABD3, IKBKGP1, CCDC183, SF1, GPRASP3P1, PDE6B, DIP2A, CNP, UBR2, DRD5, ZSCAN25, AC116050.1, RP11-395P16.1, ROR2, WDR13, MN1, ALKBH4, SLC6A10P, SEMA3G

Transcription factor: LEF1 (lymphoid enhancer binding factor 1)
